fluphenazine
Homo sapiens, Harmonizome dataset Guide to Pharmacology Chemical Ligands of Receptors

A member of the class of phenothiazines that is 10H-phenothiazine having a trifluoromethyl subsitituent at the 2-position and a 3-[4-(2-hydroxyethyl)piperazin-1-yl]propyl group at the N-10 position. (Chemical Entities of Biological Interest Ontology, CHEBI_5123)

Link: http://www.guidetopharmacology.org/GRAC/LigandDisplayForward?ligandId=204
Set type: ligand (chemical)
Association: receptor-ligand (chemical) associations by expert curation
Measurement: association by literature curation

Genes (7):
HTR7, HTR2A, DRD5, DRD2, DRD1, HRH1, HTR6
